Set: LINC00462
Species: Homo sapiens
Database: Enrichr library lncHUB lncRNA Co-Expression
Set type: genes whose expression correlates most with the named gene across public RNA-seq samples
Resource: https://amp.pharm.mssm.edu/lnchub/

Genes (100):
- TNIP1 (TNFAIP3 interacting protein 1)
- AGBL3 (AGBL carboxypeptidase 3)
- SLC16A12 (solute carrier family 16 member 12)
- MAP3K7CL (MAP3K7 C-terminal like)
- NPHP3-ACAD11 (NPHP3-ACAD11 readthrough (NMD candidate))
- BNIP3L (BCL2 interacting protein 3 like)
- HAVCR1 (hepatitis A virus cellular receptor 1)
- PFKP (phosphofructokinase, platelet)
- ENPP2 (ectonucleotide pyrophosphatase/phosphodiesterase 2)
- SEMA5B (semaphorin 5B)
- ENPEP (glutamyl aminopeptidase)
- TM4SF18 (transmembrane 4 L six family member 18)
- ADSS1 (adenylosuccinate synthase 1)
- SLC3A1 (solute carrier family 3 member 1)
- RBP5 (retinol binding protein 5)
- LEPROTL1 (leptin receptor overlapping transcript like 1)
- INSR (insulin receptor)
- CLEC18A (C-type lectin domain family 18 member A)
- GALNT14 (polypeptide N-acetylgalactosaminyltransferase 14)
- SLC2A5 (solute carrier family 2 member 5)
- TMEM176A (transmembrane protein 176A)
- CLEC18B (C-type lectin domain family 18 member B)
- SLC15A4 (solute carrier family 15 member 4)
- NNMT (nicotinamide N-methyltransferase)
- SYNPO (synaptopodin)
- ZNF320 (zinc finger protein 320)
- ANGPTL4 (angiopoietin like 4)
- EDN1 (endothelin 1)
- TCN2 (transcobalamin 2)
- GAL3ST1 (galactose-3-O-sulfotransferase 1)
- RNASET2 (ribonuclease T2)
- DLL4 (delta like canonical Notch ligand 4)
- PLIN2 (perilipin 2)
- TMEM140 (transmembrane protein 140)
- FBXL5 (F-box and leucine rich repeat protein 5)
- ANGPT2 (angiopoietin 2)
- ACAD11 (acyl-CoA dehydrogenase family member 11)
- CUBN (cubilin)
- BNIP3 (BCL2 interacting protein 3)
- GLB1L (galactosidase beta 1 like)
- POFUT4 (protein O-fucosyltransferase 4)
- CD70 (CD70 molecule)
- ESM1 (endothelial cell specific molecule 1)
- INSIG2 (insulin induced gene 2)
- RHOBTB1 (Rho related BTB domain containing 1)
- SLC22A2 (solute carrier family 22 member 2)
- EXOC3L2 (exocyst complex component 3 like 2)
- ANXA4 (annexin A4)
- SEC14L6 (SEC14 like lipid binding 6)
- HILPDA (hypoxia inducible lipid droplet associated)
- KRABD3 (KRAB domain containing 3)
- F8 (coagulation factor VIII)
- SLC6A13 (solute carrier family 6 member 13)
- RAB42 (RAB42, member RAS oncogene family)
- CYP2J2 (cytochrome P450 family 2 subfamily J member 2)
- SLC16A4 (solute carrier family 16 member 4)
- SLC39A14 (solute carrier family 39 member 14)
- FAM13A (family with sequence similarity 13 member A)
- PLVAP (plasmalemma vesicle associated protein)
- TMEM37 (transmembrane protein 37)
- FLT1 (fms related receptor tyrosine kinase 1)
- BIVM (basic, immunoglobulin-like variable motif containing)
- PNCK (pregnancy up-regulated nonubiquitous CaM kinase)
- COXFA4L2 (cytochrome c oxidase hypoxia associated subunit FA4L2)
- NOL3 (nucleolar protein 3)
- GPR4 (G protein-coupled receptor 4)
- TAL2 (TAL bHLH transcription factor 2)
- TLR3 (toll like receptor 3)
- CLEC18C (C-type lectin domain family 18 member C)
- EGLN3 (egl-9 family hypoxia inducible factor 3)
- SLC37A4 (solute carrier family 37 member 4)
- CCDC146 (coiled-coil domain containing 146)
- VCAM1 (vascular cell adhesion molecule 1)
- TMCC1 (transmembrane and coiled-coil domain family 1)
- HPCAL1 (hippocalcin like 1)
- UGT2A3 (UDP glucuronosyltransferase family 2 member A3)
- SPAG4 (sperm associated antigen 4)
- DAB2 (DAB adaptor protein 2)
- ALPK2 (alpha kinase 2)
- PECAM1 (platelet and endothelial cell adhesion molecule 1)
- SMPDL3A (sphingomyelin phosphodiesterase acid like 3A)
- CNDP2 (carnosine dipeptidase 2)
- TSPAN12 (tetraspanin 12)
- FAM149A (family with sequence similarity 149 member A)
- FBXO17 (F-box protein 17)
- DARS1 (aspartyl-tRNA synthetase 1)
- COL23A1 (collagen type XXIII alpha 1 chain)
- ASPA (aspartoacylase)
- ZNF395 (zinc finger protein 395)
- MYOCOS (myocilin opposite strand)
- ANKRD33B (ankyrin repeat domain 33B)
- NRP1 (neuropilin 1)
- FBXO16 (F-box protein 16)
- GSG1L2 (GSG1 like 2)
- CDK18 (cyclin dependent kinase 18)
- NRIP2 (nuclear receptor interacting protein 2)
- IKBIP (IKBKB interacting protein)
- SLC28A1 (solute carrier family 28 member 1)
- ENPP3 (ectonucleotide pyrophosphatase/phosphodiesterase 3)
- ADGRL4 (adhesion G protein-coupled receptor L4)
